MYC (MYC proto-oncogene, bHLH transcription factor)
Homo sapiens, ChEA3 tissue library, circulatory

Content: genes co-expressed with the factor in samples of this tissue

Co-expressed genes (300):
PXDC1, SPHK1, TWNK, TICAM1, FARSA, PPP1R18, GMEB2, CEP170B, ADPRS, EHD1, ASMTL, DPYSL4, PLK3, SERPINE1, PARS2, RBCK1, ZYX, VASP, RAB11FIP5, WDR25, VPS37C, CCN1, CCDC71, ARL8A, STX1A,
ASB6, SGTA, CACNG6, AMOTL2, AMMECR1L, ZBTB42, HGS, SHISA5, HPX, ZNF319, FERMT3, KLHL29, ZBTB49, PKN1, TMEM115, RP11-456N14.6, NFKBIL1, ANO7L1, SLX9, CEP164, RRS1, CDC42EP2, EMC6, LRSAM1, TRMT1,
BCAN, TSSK5P, PYY, TTLL11, MAP1S, PDLIM4, RAB5C, PISD, LRRC71, EEFSEC, SHFL, RELA, MARS2, DPP9, LASP1, MIER2, SIRT6, SLC25A38, AOC2, EIF4EBP1, MIPEPP3, YKT6, TUT1, KCTD5, IL15RA,
PPAN-P2RY11, CHRNA10, TXNDC11, GOLGA8H, LRRC59, RAB35, C17orf100, FHL3, NOP14, DDX31, ZNF574, GRINA, TMEM185B, ESS2, TECTA, RP4-740C4.5, EPHA2, CDC42EP1, MEPCE, SND1, FOSL1, ZNF696, TMEM43, RUSC2, HPS1,
SNAPC2, AJUBA, TSSC4, LIN37, TNFRSF10B, EIPR1, FAM86EP, CCN2, MGLL, EIF4G1, RHBDD3, SLC25A28, RMDN3, UBE2J2, GARIN1A, OVCA2, FBXW9, KRT8P12, POLDIP2, DESI1, GNG3, GDF15, MED26, TTLL12, MAFK,
C1orf35, TSPO, TRIP6, SH3BP4, IRAK2, AC005077.14, RNF31, PEAR1, PFKP, TGFB1I1, AIMP2, FAM53A, SUPT5H, CYP1A1, PVR, CSRNP1, RASA3, SACK1G, PINX1, ATF4, PLAC8L1, WDR45B, R3HDM4, AP3D1, TPRN,
SMARCAL1, MAEA, CACTIN, REXO4, FAM86B1, TMEM217, RHOG, SCO2, PYY2, SLC5A11, PHF23, GTF2F1, TRIM21, FSD1, UNC93B1, ZNF598, CDC37, GNAT1, YRDC, APBB1, PFN1P6, GATAD2A, NHLH1, DGCR8, VPS33B,
MTCH1, DHX37, MICALL1, RP11-330H6.5, SAP30BP, TDRD7, IMPDH1, CITED2, SMAD3, SNAPC4, ULK3, TNIP2, TPD52L2, UBTD1, ZNF768, PEF1, WDR1, SPINDOC, B4GALT2, DNAJB12, CTB-50L17.10, ITPKC, TBC1D10B, MYH9, IFNA20P,
AEN, ETV7, SP6, ATP5MF-PTCD1, FKBPL, METTL25B, MYDGF, IPPK, RAPGEFL1, PLOD3, C8orf58, SLC2A6, ERCC2, RASSF1, MRPL58, KRT10-AS1, CMTR1, GNA11, C22orf23, RP11-453E17.3, CCDC137, SRC, ZNF205, DCAF15, TAGLN2,
RIPOR1, PIAS4, MAIP1, SLC29A3, FRS3, NAPA, OGFR, CD207, ZNF777, FADD, SMCO2, EFCAB8, ABT1, RP11-686D22.3, C11orf91, TNFRSF12A, PML, PRCC, ARMC5, INTS5, BCAP31, ZNF653, CLASRP, TBKBP1, SUPT6H,
DHX58, CPTP, MYBBP1A, BCAT2, ALKBH3, FKBP1B, ACR, MBD1, KIFC3, SERPINB8, TACO1, PPAN, LOXL2, STK25, STRN4, ATE1OSP, CLPP, CHIC2, EPOP, NRADDP, MAP2K1, SMTN, PDLIM7, HIRA, PRKXP1,
CLMB, PHB1P9, AP5Z1, LBX2, KMT5A, ZBED4, FDX2, ATP2B3, SERTAD3, RPTOR, C11orf68, PPP1R15A, PPRC1, RFLNA, TEKT5, VWA3A, DOLPP1, PEA15, ELAC2, FAM216A, MARCHF4, CFAP46, CDC34, FBXO39, TRIM26
